Relations of Homo sapiens TAS2R13 in MSigDB transcription factor motif sets, through Pathway Commons

TAS2R13 has its expression controlled by POU2F1.